microRNA set: histone H4-K8 acetylation (GO:0043982)
Species: Rattus norvegicus
Database: miEAA, GO Annotations indirect mature

microRNAs (1):
- rno-miR-290
